# prc1 complex

Organism: Homo sapiens
Source: Harmonizome dataset COMPARTMENTS Curated Protein Localization Evidence Scores
Set type: cellular component
Association: protein-cellular component associations by integrating evidence from manual literature curation
Measurement: association by literature curation

A multiprotein complex that mediates monoubiquitination of lysine residues of histone H2A (lysine-118 in Drosophila or lysine-119 in mammals). The complex is required for stable long-term maintenance of transcriptionally repressed states and is involved in chromatin remodeling. (Gene Ontology, GO_0035102)

Genes (12):
CBX8, BMI1, PCGF6, PCGF2, RNF2, PHC2, PHC3, PHC1, CBX2, CBX4, RING1, CBX7
